# metaphyseal widening

Organism: Homo sapiens
Source: Harmonizome dataset HPO Gene-Disease Associations
Set type: phenotype
Association: gene-phenotype associations by mapping disease genes to disease phenotypes
Measurement: association by data aggregation

Abnormal widening of the metaphyseal regions of long bones. (Human Phenotype Ontology, HP_0003016)

Genes (51):
- ABCC9 (ATP binding cassette subfamily C member 9)
- ACVR1 (activin A receptor type 1)
- ANKH (ANKH inorganic pyrophosphate transport regulator)
- ARSB (arylsulfatase B)
- ATP7A (ATPase copper transporting alpha)
- B3GALT6 (beta-1,3-galactosyltransferase 6)
- BMPR1B (bone morphogenetic protein receptor type 1B)
- CANT1 (calcium activated nucleotidase 1)
- CCN6 (cellular communication network factor 6)
- COL11A1 (collagen type XI alpha 1 chain)
- COL11A2 (collagen type XI alpha 2 chain)
- COL2A1 (collagen type II alpha 1 chain)
- COMP (cartilage oligomeric matrix protein)
- CTNS (cystinosin, lysosomal cystine transporter)
- DDR2 (discoidin domain receptor tyrosine kinase 2)
- DYNC2H1 (dynein cytoplasmic 2 heavy chain 1)
- ERCC1 (ERCC excision repair 1, endonuclease non-catalytic subunit)
- EZH2 (enhancer of zeste 2 polycomb repressive complex 2 subunit)
- FAM111A (FAM111 trypsin like peptidase A)
- FGFR3 (fibroblast growth factor receptor 3)
- FLNA (filamin A)
- GALNS (galactosamine (N-acetyl)-6-sulfatase)
- GJA1 (gap junction protein alpha 1)
- GLB1 (galactosidase beta 1)
- GNPTAB (N-acetylglucosamine-1-phosphate transferase subunits alpha and beta)
- HSPG2 (heparan sulfate proteoglycan 2)
- KIF22 (kinesin family member 22)
- LBR (lamin B receptor)
- LIFR (LIF receptor subunit alpha)
- LRP5 (LDL receptor related protein 5)
- MATN3 (matrilin 3)
- MMP13 (matrix metallopeptidase 13)
- MMP2 (matrix metallopeptidase 2)
- NPR2 (natriuretic peptide receptor 2)
- PCNT (pericentrin)
- PEX7 (peroxisomal biogenesis factor 7)
- PITX1 (paired like homeodomain 1)
- PTDSS1 (phosphatidylserine synthase 1)
- PTH1R (parathyroid hormone 1 receptor)
- RMRP (RNA component of mitochondrial RNA processing endoribonuclease)
- RUNX2 (RUNX family transcription factor 2)
- SH3PXD2B (SH3 and PX domains 2B)
- SKI (SKI proto-oncogene)
- SLC26A2 (solute carrier family 26 member 2)
- SLC35D1 (solute carrier family 35 member D1)
- SLC39A13 (solute carrier family 39 member 13)
- TCIRG1 (T cell immune regulator 1, ATPase H+ transporting V0 subunit a3)
- TFAP2A (transcription factor AP-2 alpha)
- TRPV4 (transient receptor potential cation channel subfamily V member 4)
- WDR19 (WD repeat domain 19)
- XYLT1 (xylosyltransferase 1)

Link: http://compbio.charite.de/hpoweb/showterm?id=HP:0003016
